Organism: Homo sapiens
Source: Enrichr library Enrichr Users Contributed Lists 2020
Set type: gene lists contributed by users
Resource: https://maayanlab.cloud/Enrichr

Genes (244):
AARD ACE ACSS2 ADM2 AGR2 AGT AIG1 AK5 AKR1A1 AKR1B10 AKR1B15 AKR1C1 AKR1C2 AKR1C3 AKR1C4 ALAD ALDH2 ALPK1 ALPL ALX4 ANXA9 APOL1 APOL2 APOL3 APOL4
ARRDC3 ASAP3 ASNS ASS1 AUH AZGP1 B2M BBOX1 BCAM BDH2 BNIPL BTG2 C3 C4A C4B C4B_2 C5 CA9 CAB39L CADPS2 CAPN5 CASP1 CASP14 CD14 CD74
CEACAM1 CEACAM5 CEACAM6 CEACAM7 CFI CHAC1 CIB2 CLDN3 CLDN8 CLEC7A CLU CNFN COL18A1 CRABP2 CSTA CTSS CXCL17 CYP4X1 DDIT4 DEFB1 DEPTOR DGCR6 DGCR6L DHRS1 DLGAP5
DMBT1 DNAJC22 DNASE2 DPM3 DPYD DYRK3 EEPD1 EFS ENPP5 EPHX1 FABP5 FABP5P3 FBLN1 FBLN2 FBXO4 FDFT1 FDPS FOS FXYD3 GAA GBP1 GBP2 GBP3 GCHFR GGT6
GLIPR2 GLT8D2 GLUL GRAMD1C GRTP1 GSDMD GSTM3 HADH HCFC1R1 HDAC5 HERPUD1 HFE HHIPL2 HIBADH HMGCL HSD17B7 ID1 ID2 ID3 ID4 IDH1 IDH2 IFI27 IFI27L1 IFI27L2
IFI44L IL22RA2 ING4 INSIG1 ISLR KRTCAP3 LGALS3BP LGALS9 LGALS9B LGALS9C LHPP LRRC10B LRRC26 LYNX1 LYNX1-SLURP2 MDK MFGE8 MFSD2A MGP MLF1 MMAB MPP2 MR1 MSMO1 MSX2
MT1X MT2A MVK NINJ1 NUPR1 NUSAP1 PADI2 PAIP2B PCK2 PCSK9 PDK3 PDZK1IP1 PHGDH PIR PLA2G4A PLCG2 PLD2 PNRC1 PPA2 PPP1R3C PRLR PRSS27 PSAT1 PSCA PSG1
PSG3 PSG4 PSG6 PSG7 PSG8 PSG9 PYROXD2 QPRT RAB26 RBP1 RCOR2 REEP6 RERG RHEBL1 RHOU RNASE4 RTP4 S100A4 S100A8 S1PR5 SAMHD1 SBSPON SCIN SELENBP1 SERPINA1
SERPINA5 SERPINB3 SERPINB4 SESN3 SH3BGRL SIAE SLC27A5 SLC39A2 SLC50A1 SLC52A3 SLC5A1 SLC9A9 SPTSSA SSC5D SULT1A1 SULT1A2 SULT1A3 SULT1A4 SUSD2 SYNGR1 TCEA3 TCEAL8 TGM5 TJP3 TLR5
TM4SF1 TMEM107 TMEM254 TMEM9 TMT1A TNFRSF18 TNFSF10 TSC22D3 TTC39B TUBG2 UBA7 UBE2L6 VTCN1 WBP1 WFDC2 YPEL2 ZG16B ZNF235 ZNF467

Gene set: TRPS1 downreg
